# dolichyl pyrophosphate Glc2Man9GlcNAc2 alpha-1,2-glucosyltransferase activity

Organism: Rattus norvegicus
Source: Gene Ontology annotations
Aspect: molecular function
Evidence codes: IBA biological aspect of ancestor; IEA electronic annotation; ISS sequence or structural similarity

Catalysis of the addition of the third glucose residue to the lipid-linked oligosaccharide precursor for N-linked glycosylation; the transfer of glucose from dolichyl phosphate glucose (Dol-P-Glc) on to the lipid-linked oligosaccharide Glc(2)Man(9)GlcNAc(2)-PP-Dol.

Genes annotated directly (1):
- Alg10 (ALG10, alpha-1,2-glucosyltransferase): enables, IEA; ISS; IBA

Identifier: GO:0106073
Parent terms: is a dolichyl-phosphate-glucose-glycolipid alpha-glucosyltransferase activity
